GO term: positive regulation of insulin receptor signaling pathway
Species: Macaca mulatta
Database: Gene Ontology annotations
Description: Any process that increases the frequency, rate or extent of insulin receptor signaling.
Identifier: GO:0046628
Synonyms: positive regulation of insulin receptor signalling pathway; up regulation of insulin receptor signaling pathway; up-regulation of insulin receptor signaling pathway; upregulation of insulin receptor signaling pathway
Parent terms: is a positive regulation of signal transduction; is a regulation of insulin receptor signaling pathway; is a positive regulation of cellular response to insulin stimulus
Regulates: positively regulates insulin receptor signaling pathway
Child terms with annotated genes: insulin receptor recycling (2)
Aspect: biological process
Evidence codes: IBA biological aspect of ancestor; IEA electronic annotation

Genes annotated directly (2):
- IGF2 (insulin like growth factor 2): involved in, IBA; IEA
- C1QTNF12 (C1q and TNF related 12): involved in, IBA

Genes annotated directly: involved in, IEA (10):
ZBTB7B, PTPN11, NR1H4, OSBPL8, IRS1, SIRT1, GKAP1, SNX5, SORL1, INS

Further genes annotated to more specific terms (1):
PTPN1
